# Eye Pain

Organism: Homo sapiens
Source: Harmonizome dataset DisGeNET Gene-Phenotype Associations
Set type: phenotype
Association: gene-phenotype associations curated from genetic association studies
Measurement: genetic association by data aggregation from genome-wide association and other genetic association studies

Genes (10):
- MME (membrane metalloendopeptidase)
- CNTN3 (contactin 3)
- SF3B1 (splicing factor 3b subunit 1)
- POMC (proopiomelanocortin)
- GNA11 (G protein subunit alpha 11)
- SCN9A (sodium voltage-gated channel alpha subunit 9)
- GNAQ (G protein subunit alpha q)
- CHST6 (carbohydrate sulfotransferase 6)
- CYSLTR2 (cysteinyl leukotriene receptor 2)
- BAP1 (BRCA1 associated deubiquitinase 1)

Link: https://www.disgenet.org/browser/0/1/0/C0151827
